# telencephalon septum (part 3 of 3)

Organism: Mus musculus
Source: Alliance of Genome Resources curated wild-type expression
Aspect: anatomical structure

Genes expressed here, continued:
- Plcb1: (TS22, RNA in situ) PMID:14681479
- Plcb3: (TS22, RNA in situ) PMID:14681479
- Plcb4 (phospholipase C, beta 4): (TS22, RNA in situ) PMID:14681479
- Plcd3: (TS22, RNA in situ) PMID:14681479
- Plcg1 (phospholipase C, gamma 1): (TS22, RNA in situ) PMID:14681479; (TS23, RNA in situ) PMID:21267068
- Plcl2: (TS22, RNA in situ) PMID:14681479
- Plcz1: (TS22, RNA in situ) PMID:14681479
- Pld1 (phospholipase D1): (TS22, RNA in situ) PMID:14681479
- Pld2: (TS22, RNA in situ) PMID:14681479
- Pld3: (TS22, RNA in situ) PMID:14681479
- Plk1 (polo like kinase 1): (TS22, RNA in situ) PMID:14681479
- Plod1: (TS22, RNA in situ) PMID:14681479
- Plp1: (TS22, RNA in situ) PMID:14681479
- Plpp1: (TS22, RNA in situ) PMID:14681479
- Plpp3: (TS22, RNA in situ) PMID:14681479
- Plppr2: (TS23, RNA in situ) PMID:21267068
- Plxna3: (TS22, RNA in situ) PMID:14681479
- Plxnb1: (TS22, RNA in situ) PMID:14681479
- Plxnb2: (TS22, RNA in situ) PMID:14681479
- Plxnc1: (TS22, RNA in situ) PMID:14681479; (TS22, RNA in situ) PMID:17953485
- Pmel: (TS22, RNA in situ) PMID:14681479
- Pnck: (TS22, RNA in situ) PMID:17953485; (TS22, RNA in situ) PMID:14681479
- Pnp: (TS22, RNA in situ) PMID:14681479
- Pnpo: (TS22, RNA in situ) PMID:14681479
- Pnrc1: (TS22, RNA in situ) PMID:14681479
- Pofut2: (TS22, RNA in situ) PMID:14681479
- Pola2: (TS22, RNA in situ) PMID:14681479
- Pold1: (TS22, RNA in situ) PMID:14681479
- Pold3: (TS22, RNA in situ) PMID:14681479
- Pole3: (TS22, RNA in situ) PMID:14681479
- Pole4 (polymerase (DNA-directed), epsilon 4 (p12 subunit)): (TS22, RNA in situ) PMID:14681479
- Polr1c: (TS22, RNA in situ) PMID:14681479
- Polr2a: (TS22, RNA in situ) PMID:14681479
- Polr2b: (TS22, RNA in situ) PMID:14681479
- Polr2h: (TS22, RNA in situ) PMID:14681479
- Polr2l: (TS22, RNA in situ) PMID:14681479
- Polr3h: (TS22, RNA in situ) PMID:14681479
- Por: (TS22, RNA in situ) PMID:14681479
- Porcn: (TS23, RNA in situ) PMID:21267068
- Pou3f1: (TS22, RNA in situ) PMID:14681479
- Pou3f2: (TS22, RNA in situ) PMID:14681479
- Pou3f3: (TS22, RNA in situ) PMID:14681479
- Pou3f4: (TS23, RNA in situ) PMID:19030180; (TS22, RNA in situ) PMID:17953485; 1 more
- Ppat: (TS22, RNA in situ) PMID:14681479
- Ppox: (TS22, RNA in situ) PMID:14681479
- Ppp1r9b: (TS28, RNA in situ) PMID:14550532
- Ppp2ca: (TS22, RNA in situ) PMID:14681479
- Ppp3ca: (TS23, RNA in situ) PMID:21267068
- Ppt1 (palmitoyl-protein thioesterase 1): (TS22, RNA in situ) PMID:14681479
- Prc1: (TS22, RNA in situ) PMID:14681479
- Prdm12: (TS22, RNA in situ) PMID:14681479
- Prdx1: (TS22, RNA in situ) PMID:14681479
- Prdx6b: (TS22, RNA in situ) PMID:14681479
- Prim1: (TS22, RNA in situ) PMID:14681479
- Prim2: (TS22, RNA in situ) PMID:14681479
- Prkaca: (TS22, RNA in situ) PMID:14681479
- Prkag2: (TS22, RNA in situ) PMID:14681479
- Prkar1b: (TS22, RNA in situ) PMID:14681479
- Prkca: (TS22, RNA in situ) PMID:14681479
- Prkcz: (TS22, RNA in situ) PMID:14681479
- Prkd3: (TS22, RNA in situ) PMID:14681479
- Prkn: (TS22, RNA in situ) PMID:14681479; (TS22, RNA in situ) PMID:17953485
- Prmt2: (TS22, RNA in situ) PMID:14681479
- Prodh2: (TS22, RNA in situ) PMID:14681479
- Prpf40a: (TS22, RNA in situ) PMID:14681479
- Prrx1: (TS22, RNA in situ) PMID:14681479
- Prrx2: (TS22, RNA in situ) PMID:14681479
- Psap: (TS22, RNA in situ) PMID:14681479
- Psat1: (TS22, RNA in situ) PMID:14681479
- Psmc3: (TS22, RNA in situ) PMID:14681479
- Psph: (TS22, RNA in situ) PMID:14681479
- Ptbp2: (TS22, RNA in situ) PMID:14681479
- Ptgis: (TS22, RNA in situ) PMID:14681479
- Ptgs1: (TS22, RNA in situ) PMID:14681479
- Ptprd: (TS22, RNA in situ) PMID:14681479
- Ptprm: (TS22, RNA in situ) PMID:14681479
- Ptprt: (TS22, RNA in situ) PMID:14681479; (TS22, RNA in situ) PMID:17953485
- Ptpru: (TS22, RNA in situ) PMID:14681479
- Pttg1ip: (TS22, RNA in situ) PMID:14681479
- Pycr2 (pyrroline-5-carboxylate reductase family, member 2): (TS22, RNA in situ) PMID:14681479
- Pygb: (TS22, RNA in situ) PMID:14681479
- Qars1: (TS22, RNA in situ) PMID:14681479
- Qdpr (quinoid dihydropteridine reductase): (TS22, RNA in situ) PMID:14681479
- Qrfprl: (TS22, RNA in situ) PMID:14681479
- Rad21: (TS22, RNA in situ) PMID:14681479
- Rad54b: (TS22, RNA in situ) PMID:14681479
- Rara: (TS22, RNA in situ) PMID:14681479
- Rars1: (TS22, RNA in situ) PMID:14681479
- Rasgrf1: (TS22, RNA in situ) PMID:17953485; (TS22, RNA in situ) PMID:14681479
- Rasgrp1: (TS22, RNA in situ) PMID:34321999
- Rbfox3: (TS28, immunohistochemistry) PMID:18785627
- Rbm4: (TS22, RNA in situ) PMID:14681479
- Rcan1: (TS27, RNA in situ) PMID:11231093; (TS28, RNA in situ) PMID:11231093; 1 more
- Rdh13 (retinol dehydrogenase 13 (all-trans and 9-cis)): (TS22, RNA in situ) PMID:14681479
- Rec8: (TS22, RNA in situ) PMID:14681479
- Recql4: (TS22, RNA in situ) PMID:14681479
- Reln: (TS20, RNA in situ) PMID:22421355; (TS28, RNA in situ) PMID:9182958; 4 more
- Rfx7: (TS22, RNA in situ) PMID:14681479
- Rgma: (TS22, RNA in situ) PMID:15053976; (TS28, RNA in situ) PMID:23457482; 1 more
- Rgmb: (TS22, RNA in situ) PMID:15053976; (TS28, RNA in situ) PMID:23457482; 1 more
- Rhoa: (TS23, RNA in situ) PMID:21267068
- Rnf11: (TS22, RNA in situ) PMID:14681479
- Rnf128: (TS22, RNA in situ) PMID:14681479
- Rnf149: (TS22, RNA in situ) PMID:14681479
- Robo3: (TS26, immunohistochemistry) PMID:19366869
- Rora: (TS23, RNA in situ) PMID:21267068; (TS22, RNA in situ) PMID:14681479; 1 more
- Rorb (RAR-related orphan receptor beta): (TS22, RNA in situ) PMID:14681479; (TS22, RNA in situ) PMID:17953485
- Rpe: (TS22, RNA in situ) PMID:14681479
- Rpn1: (TS22, RNA in situ) PMID:14681479
- Rpn2: (TS22, RNA in situ) PMID:14681479
- Rpp14: (TS22, RNA in situ) PMID:14681479
- Rpp25: (TS22, RNA in situ) PMID:14681479
- Rps6ka2: (TS22, RNA in situ) PMID:14681479
- Rrm1 (ribonucleotide reductase M1): (TS22, RNA in situ) PMID:14681479
- Rrm2: (TS22, RNA in situ) PMID:14681479
- Rsph1: (TS22, RNA in situ) PMID:14681479
- Rspo1: (TS26, RNA in situ) PMID:37651925; (TS28, RNA in situ) PMID:37651925
- Rspo2: (TS28, RNA in situ) PMID:37651925
- Rtn1: (TS22, immunohistochemistry) PMID:12036513
- Rtn2: (TS22, RNA in situ) PMID:14681479
- Rtn4r: (TS28, RNA in situ) PMID:14664809
- Rtn4rl1: (TS28, RNA in situ) PMID:14664809
- Runx1t1: (TS22, RNA in situ) PMID:14681479
- Rxrg: (TS22, RNA in situ) PMID:14681479
- Ryk: (TS22, RNA in situ) PMID:14681479
- Samd3: (TS22, RNA in situ) PMID:17953485; (TS22, RNA in situ) PMID:14681479
- Sat1: (TS22, RNA in situ) PMID:14681479
- Satb1: (TS22, RNA in situ) PMID:14681479
- Sbk1: (TS22, RNA in situ) PMID:14681479
- Scaf4: (TS22, RNA in situ) PMID:14681479
- Scd2: (TS22, RNA in situ) PMID:14681479
- Scg2: (TS22, RNA in situ) PMID:14681479
- Sdha: (TS22, RNA in situ) PMID:14681479
- Sdhb: (TS22, RNA in situ) PMID:14681479
- Sdhc: (TS22, RNA in situ) PMID:14681479
- Sdhd: (TS22, RNA in situ) PMID:14681479
- Sem1: (TS22, RNA in situ) PMID:14681479
- Sema3a: (TS22, RNA in situ) PMID:14681479
- Sema3c: (TS22, RNA in situ) PMID:14681479
- Sema4f: (TS27, RNA in situ) PMID:21945643; (TS28, RNA in situ) PMID:21945643; 2 more
- Sema5a (sema domain, seven thrombospondin repeats (type 1 and type 1-like), transmembrane domain (TM) and short cytoplasmic domain, (semaphorin) 5A): (TS22, RNA in situ) PMID:14681479
- Sema7a: (TS22, RNA in situ) PMID:14681479
- Sephs2: (TS22, RNA in situ) PMID:14681479
- Septin5: (TS22, RNA in situ) PMID:14681479
- Septin7 (septin 7): (TS22, RNA in situ) PMID:14681479
- Serpinf1 (serine (or cysteine) peptidase inhibitor, clade F, member 1): (TS22, RNA in situ) PMID:14681479
- Sertad4b: (TS22, RNA in situ) PMID:14681479
- Set: (TS28, RNA in situ) PMID:10847589
- Setd5: (TS22, RNA in situ) PMID:14681479
- Setmar: (TS22, RNA in situ) PMID:14681479
- Sfn: (TS22, RNA in situ) PMID:14681479
- Sfrp1: (TS22, RNA in situ) PMID:14681479; (TS23, RNA in situ) PMID:21267068
- Sfrp2: (TS22, RNA in situ) PMID:14681479; (TS23, RNA in situ) PMID:21267068
- Sfrp4: (TS22, RNA in situ) PMID:14681479; (TS23, RNA in situ) PMID:21267068
- Sfrp5: (TS23, RNA in situ) PMID:21267068; (TS22, RNA in situ) PMID:14681479
- Sgk3: (TS22, RNA in situ) PMID:14681479
- Sgo1: (TS22, RNA in situ) PMID:14681479
- Sgo2a: (TS22, RNA in situ) PMID:14681479
- Sh3bgr: (TS22, RNA in situ) PMID:14681479
- Shc4 (SHC (Src homology 2 domain containing) family, member 4): (TS24, RNA in situ) PMID:22948967
- Shh (sonic hedgehog signaling molecule): (TS22, RNA in situ) PMID:14681479; (TS22, RNA in situ) PMID:12837627
- Shisa6: (TS27, RNA in situ) PMID:26623514; (TS28, RNA in situ) PMID:26623514
- Shroom1: (TS22, RNA in situ) PMID:14681479
- Siah1b: (TS22, RNA in situ) PMID:14681479
- Sik1: (TS22, RNA in situ) PMID:14681479
- Six3: (TS22, RNA in situ) PMID:14681479; (TS22, RNA in situ) PMID:17084678; 5 more
- Six3os1: (TS22, RNA in situ) PMID:17084678; (TS26, RNA in situ) PMID:17084678
- Skor1: (TS22, RNA in situ) PMID:18799476
- Slc14a2: (TS22, RNA in situ) PMID:14681479
- Slc17a6: (TS22, immunohistochemistry) PMID:18331873
- Slc18a2: (TS22, RNA in situ) PMID:14681479
- Slc19a1: (TS22, RNA in situ) PMID:14681479
- Slc1a2: (TS26, RNA in situ) PMID:8601800; (TS25, RNA in situ) PMID:8601800; 1 more
- Slc1a3: (TS26, RNA in situ) PMID:8601800; (TS25, RNA in situ) PMID:8601800
- Slc1a5: (TS22, RNA in situ) PMID:14681479
- Slc20a1: (TS22, RNA in situ) PMID:14681479
- Slc22a13: (TS22, RNA in situ) PMID:14681479
- Slc22a17 (solute carrier family 22 (organic cation transporter), member 17): (TS22, RNA in situ) PMID:14681479
- Slc25a3: (TS22, RNA in situ) PMID:14681479
- Slc27a1 (solute carrier family 27 (fatty acid transporter), member 1): (TS22, RNA in situ) PMID:14681479
- Slc27a3: (TS22, RNA in situ) PMID:14681479
- Slc30a1 (solute carrier family 30 (zinc transporter), member 1): (TS22, RNA in situ) PMID:14681479
- Slc30a3: (TS27, RNA in situ) PMID:12401442
- Slc31a1: (TS22, RNA in situ) PMID:14681479
- Slc32a1: (TS22, RNA in situ) PMID:14681479
- Slc35b4: (TS22, RNA in situ) PMID:14681479
- Slc38a10 (solute carrier family 38, member 10): (TS22, RNA in situ) PMID:14681479
- Slc39a1: (TS22, RNA in situ) PMID:14681479
- Slc39a3: (TS22, RNA in situ) PMID:14681479
- Slc45a3: (TS22, RNA in situ) PMID:14681479
- Slc4a8: (TS22, RNA in situ) PMID:14681479
- Slc5a3 (solute carrier family 5 (inositol transporters), member 3): (TS22, RNA in situ) PMID:14681479
- Slc6a1: (TS22, RNA in situ) PMID:17953485; (TS22, RNA in situ) PMID:14681479
- Slc6a8: (TS22, RNA in situ) PMID:14681479
- Slc8a1: (TS25, RNA in situ) PMID:21862448; (TS22, RNA in situ) PMID:21862448; 1 more
- Slit1: (TS24, RNA in situ) PMID:22349628
- Slit2 (slit guidance ligand 2): (TS22, RNA in situ) PMID:14681479; (TS25, RNA in situ) PMID:11306627
- Slit3: (TS24, RNA in situ) PMID:22349628
- Smad5: (TS22, RNA in situ) PMID:14681479
- Smarca5: (TS22, RNA in situ) PMID:14681479
- Smc1a: (TS22, RNA in situ) PMID:14681479
- Smc2: (TS22, RNA in situ) PMID:14681479
- Smc4: (TS22, RNA in situ) PMID:14681479
- Smim11: (TS22, RNA in situ) PMID:14681479
- Smpd1: (TS22, RNA in situ) PMID:14681479
- Smpd2: (TS22, RNA in situ) PMID:14681479
- Smpd3: (TS22, RNA in situ) PMID:14681479
- Snap47: (TS28, western) PMID:16621800
- Snhg8: (TS22, RNA in situ) PMID:14681479
- Snw1: (TS22, RNA in situ) PMID:14681479
- Socs2 (suppressor of cytokine signaling 2): (TS20, RNA in situ) PMID:10867663
- Sod1: (TS22, RNA in situ) PMID:14681479
- Sod2: (TS22, RNA in situ) PMID:14681479
- Son: (TS22, RNA in situ) PMID:14681479
- Sox1: (TS22, RNA in situ) PMID:14681479
- Sox11: (TS22, RNA in situ) PMID:14681479
- Sox2: (TS22, RNA in situ) PMID:14681479
- Sox3: (TS22, RNA in situ) PMID:14681479
- Sox4: (TS22, RNA in situ) PMID:14681479
- Sox5: (TS22, RNA in situ) PMID:14681479
- Sox9: (TS22, RNA in situ) PMID:14681479
- Sp8: (TS23, RNA in situ) PMID:19030180
- Sp9: (TS23, RNA in situ) PMID:19030180
- Spag5: (TS22, RNA in situ) PMID:14681479
- Spast: (TS22, RNA in situ) PMID:14681479
- Spcs2: (TS22, RNA in situ) PMID:14681479
- Spdef (SAM pointed domain containing ets transcription factor): (TS22, RNA in situ) PMID:14681479
- Spi1: (TS22, RNA in situ) PMID:14681479
- Srebf1: (TS22, RNA in situ) PMID:14681479
- Srgap2: (TS23, RNA in situ) PMID:11672528
- Srgap3: (TS22, RNA in situ) PMID:14681479
- Srm: (TS22, RNA in situ) PMID:14681479
- Srpk1: (TS22, RNA in situ) PMID:14681479
- Sst: (TS22, RNA in situ) PMID:14681479; (TS22, RNA in situ) PMID:17953485; 1 more
- St6gal1: (TS22, RNA in situ) PMID:14681479
- St6galnac4 (ST6 (alpha-N-acetyl-neuraminyl-2,3-beta-galactosyl-1,3)-N-acetylgalactosaminide alpha-2,6-sialyltransferase 4): (TS22, RNA in situ) PMID:14681479
- St6galnac5: (TS22, RNA in situ) PMID:14681479
- Stag1: (TS22, RNA in situ) PMID:14681479
- Stag2: (TS22, RNA in situ) PMID:14681479
- Stil: (TS22, RNA in situ) PMID:14681479
- Stk25: (TS22, RNA in situ) PMID:14681479
- Stmn3: (TS22, RNA in situ) PMID:14681479
- Stmn4: (TS22, RNA in situ) PMID:14681479
- Sucla2 (succinate-Coenzyme A ligase, ADP-forming, beta subunit): (TS22, RNA in situ) PMID:14681479
- Suclg1: (TS22, RNA in situ) PMID:14681479
- Suclg2: (TS22, RNA in situ) PMID:14681479
- Suox: (TS22, RNA in situ) PMID:14681479
- Supt16: (TS22, RNA in situ) PMID:14681479
- Suv39h1: (TS22, RNA in situ) PMID:14681479
- Suv39h2: (TS22, RNA in situ) PMID:14681479
- Sv2a: (TS22, RNA in situ) PMID:14681479; (TS24, immunohistochemistry) PMID:23937191; 2 more
- Sv2b: (TS22, RNA in situ) PMID:14681479; (TS22, immunohistochemistry) PMID:21862448
- Sv2c: (TS22, RNA in situ) PMID:14681479
- Svet1: (TS26, RNA in situ) PMID:11493521
- Svop (SV2 related protein): (TS22, RNA in situ) PMID:14681479
- Syncrip: (TS22, RNA in situ) PMID:14681479
- Syne2: (TS22, RNA in situ) PMID:14681479
- Synj1: (TS22, RNA in situ) PMID:14681479
- Syp: (TS23, RNA in situ) PMID:24694561
- Syt1: (TS22, RNA in situ) PMID:14681479
- Syt11: (TS22, RNA in situ) PMID:14681479
- Syt13: (TS22, RNA in situ) PMID:14681479; (TS23, RNA in situ) PMID:21267068
- Syt2: (TS22, RNA in situ) PMID:14681479
- Syt3: (TS22, RNA in situ) PMID:14681479
- Syt4 (synaptotagmin IV): (TS22, RNA in situ) PMID:14681479
- Syt5: (TS22, RNA in situ) PMID:14681479
- Syt6: (TS22, RNA in situ) PMID:14681479; (TS22, RNA in situ) PMID:17953485
- Syt7: (TS22, RNA in situ) PMID:14681479
- Tab2: (TS22, RNA in situ) PMID:14681479
- Tacr1: (TS22, RNA in situ) PMID:14681479
- Tars1: (TS22, RNA in situ) PMID:14681479
- Tbk1 (TANK-binding kinase 1): (TS22, RNA in situ) PMID:14681479
- Tbr1: (TS22, RNA in situ) PMID:10342446; (TS22, RNA in situ) PMID:14681479
- Tcf12: (TS22, RNA in situ) PMID:14681479
- Tcf4: (TS22, RNA in situ) PMID:14681479; (TS23, RNA in situ) PMID:21267068
- Tcf7l1: (TS23, RNA in situ) PMID:21267068; (TS22, RNA in situ) PMID:14681479
- Tcf7l2: (TS22, RNA in situ) PMID:14681479; (TS22, RNA in situ) PMID:17953485
- Tecpr1: (TS22, RNA in situ) PMID:17953485
- Tecr: (TS22, RNA in situ) PMID:14681479
- Tenm1: (TS22, RNA in situ) PMID:14681479
- Tenm2: (TS22, RNA in situ) PMID:14681479; (TS22, RNA in situ) PMID:17953485
- Tenm3: (TS22, RNA in situ) PMID:14681479
- Tesk2: (TS22, RNA in situ) PMID:14681479
- Tgfbr1 (transforming growth factor, beta receptor I): (TS22, RNA in situ) PMID:14681479
- Tgif2: (TS22, RNA in situ) PMID:14681479
- Tgtp1: (TS22, RNA in situ) PMID:14681479
- Tgtp2 (T cell specific GTPase 2): (TS22, RNA in situ) PMID:14681479
- Th: (TS22, RNA in situ) PMID:14681479
- Thra: (TS22, RNA in situ) PMID:14681479
- Tk1 (thymidine kinase 1): (TS22, RNA in situ) PMID:14681479
- Tkt: (TS22, RNA in situ) PMID:14681479
- Tle1: (TS22, RNA in situ) PMID:14681479
- Tle3: (TS22, RNA in situ) PMID:14681479
- Tle4: (TS23, RNA in situ) PMID:21267068; (TS23, RNA in situ) PMID:19030180
- Tle5: (TS23, RNA in situ) PMID:21267068; (TS22, RNA in situ) PMID:14681479
- Tlr7: (TS28, immunohistochemistry) PMID:22666391
- Tm7sf3: (TS22, RNA in situ) PMID:14681479
- Tmeff1: (TS22, RNA in situ) PMID:14681479
- Tmem131l: (TS22, RNA in situ) PMID:14681479; (TS22, RNA in situ) PMID:17953485
- Tmem176b: (TS22, RNA in situ) PMID:14681479
- Tmem50b: (TS22, RNA in situ) PMID:14681479
- Tmod3: (TS22, RNA in situ) PMID:14681479
- Tmpo: (TS22, RNA in situ) PMID:14681479; (TS22, RNA in situ) PMID:21194568
- Tnk2: (TS27, RNA in situ) PMID:16750431; (TS22, RNA in situ) PMID:16052498; 2 more
- Tnni3: (TS22, RNA in situ) PMID:14681479
- Tnrc6a: (TS22, RNA in situ) PMID:14681479
- Tomm70a: (TS22, RNA in situ) PMID:14681479
- Top2a (topoisomerase (DNA) II alpha): (TS22, RNA in situ) PMID:14681479
- Tpi1: (TS22, RNA in situ) PMID:14681479
- Traf4: (TS22, RNA in situ) PMID:14681479
- Trappc10: (TS22, RNA in situ) PMID:14681479
- Trim25 (tripartite motif-containing 25): (TS22, RNA in situ) PMID:14681479
- Trim9: (TS22, RNA in situ) PMID:14681479; (TS22, RNA in situ) PMID:17953485
- Trip13: (TS22, RNA in situ) PMID:14681479
- Trit1 (tRNA isopentenyltransferase 1): (TS22, RNA in situ) PMID:14681479
- Trp53inp1: (TS22, RNA in situ) PMID:14681479
- Trp73: (TS20, immunohistochemistry) PMID:22421355
- Trpc4: (TS27, RNA in situ) PMID:17345099; (TS28, RNA in situ) PMID:17345099
- Tsc22d1: (TS22, RNA in situ) PMID:14681479
- Tspan5: (TS24, RNA in situ) PMID:11472858; (TS28, RNA in situ) PMID:11472858; 1 more
- Tspyl2: (TS28, western) PMID:21576927
- Ttc3: (TS22, RNA in situ) PMID:14681479
- Ttyh1: (TS22, RNA in situ) PMID:17953485; (TS22, RNA in situ) PMID:14681479
- Tub (TUB bipartite transcription factor): (TS28, RNA in situ) PMID:9700199
- Tubb3: (TS22, immunohistochemistry) PMID:22101279
- Tubb4a: (TS22, RNA in situ) PMID:14681479
- Tusc3: (TS22, RNA in situ) PMID:14681479
- Twf1: (TS22, RNA in situ) PMID:14681479
- Txnip: (TS22, RNA in situ) PMID:14681479
- Tyms: (TS22, RNA in situ) PMID:14681479
- Ube2g2: (TS22, RNA in situ) PMID:14681479
- Ube2k: (TS22, RNA in situ) PMID:14681479
- Ube3b: (TS22, RNA in situ) PMID:14681479
- Ube3c: (TS22, RNA in situ) PMID:14681479
- Ube4b: (TS22, RNA in situ) PMID:14681479
- Ubr4: (TS22, RNA in situ) PMID:14681479
- Uchl1: (TS22, RNA in situ) PMID:14681479
- Ugdh: (TS22, RNA in situ) PMID:14681479
- Ugt1a6a: (TS22, RNA in situ) PMID:14681479
- Ugt1a6b: (TS22, RNA in situ) PMID:14681479
- Ulk2: (TS22, RNA in situ) PMID:14681479
- Unc5a: (TS28, RNA in situ) PMID:23457482; (TS24, RNA in situ) PMID:23457482
- Unc5b: (TS24, RNA in situ) PMID:23457482; (TS28, RNA in situ) PMID:23457482
- Unc5c: (TS24, RNA in situ) PMID:23457482
- Unc5d: (TS28, RNA in situ) PMID:23457482; (TS24, RNA in situ) PMID:23457482
- Uqcr10: (TS22, RNA in situ) PMID:14681479
- Uqcrc1: (TS22, RNA in situ) PMID:14681479
- Uqcrh: (TS22, RNA in situ) PMID:14681479
- Urod: (TS22, RNA in situ) PMID:14681479
- Usp25: (TS24, RNA in situ) PMID:10644437
- Vamp2: (TS22, RNA in situ) PMID:14681479
- Vars1: (TS22, RNA in situ) PMID:14681479
- Vax1: (TS23, RNA in situ) PMID:19030180; (TS22, RNA in situ) PMID:14681479
- Vdac2: (TS22, RNA in situ) PMID:14681479
- Vim: (TS22, RNA in situ) PMID:14681479; (TS22, RNA in situ) PMID:21194568
- Vldlr: (TS28, RNase protection) PMID:19393635; (TS22, RNA in situ) PMID:14681479; 1 more
- Vps26c: (TS22, RNA in situ) PMID:14681479
- Wdr62: (TS22, RNA in situ) PMID:20729831
- Wfs1: (TS26, RNA in situ) PMID:24694561
- Wnk1: (TS22, RNA in situ) PMID:14681479
- Wnk2 (WNK lysine deficient protein kinase 2): (TS28, RNA in situ) PMID:21733846
- Wnt10b: (TS22, RNA in situ) PMID:14681479; (TS23, RNA in situ) PMID:21267068
- Wnt7a: (TS23, RNA in situ) PMID:21267068; (TS22, RNA in situ) PMID:14681479; 1 more
- Wnt7b: (TS23, RNA in situ) PMID:21267068; (TS22, RNA in situ) PMID:17953485; 1 more
- Wnt8a: (TS22, RNA in situ) PMID:14681479; (TS23, RNA in situ) PMID:21267068
- Wnt8b (WNT family member 8B): (TS23, RNA in situ) PMID:21267068; (TS22, RNA in situ) PMID:14681479
- Wt1: (TS22, RNA in situ) PMID:14681479
- Xpo1 (exportin 1): (TS22, RNA in situ) PMID:14681479
- Yars1: (TS22, RNA in situ) PMID:14681479
- Ywhae: (TS22, RNA in situ) PMID:14681479
- Ywhag: (TS22, RNA in situ) PMID:14681479
- Ywhah: (TS22, RNA in situ) PMID:14681479
- Zbtb18: (TS22, RNA in situ) PMID:14681479
- Zbtb20: (TS22, RNA in situ) PMID:17953485; (TS22, RNA in situ) PMID:14681479
- Zcchc12: (TS22, RNA in situ) PMID:18160706
- Zdhhc2: (TS25, RNA in situ) PMID:21862448; (TS22, RNA in situ) PMID:21862448; 1 more
- Zeb2: (TS22, RNA in situ) PMID:14681479
- Zfand5: (TS22, RNA in situ) PMID:14681479
- Zfhx3: (TS23, RNA in situ) PMID:19030180
- Zfp423: (TS22, RNA in situ) PMID:17953485; (TS22, RNA in situ) PMID:14681479; 2 more
- Zfp462: (TS22, RNA in situ) PMID:17207666
- Zfp516: (TS22, RNA in situ) PMID:14681479
- Zfp521: (TS23, RNA in situ) PMID:28213137
- Zfp788: (TS22, RNA in situ) PMID:14681479
- Zic1: (TS24, RNA in situ) PMID:11756505; (TS23, RNA in situ) PMID:19030180
- Zic2: (TS24, RNA in situ) PMID:11756505
- Zic3: (TS23, RNA in situ) PMID:21267068

Further genes annotated to more specific terms (73):
- Sorcs1 (sortilin-related VPS10 domain containing receptor 1)
- Jph4 (junctophilin 4)
- Gpr155 (G protein-coupled receptor 155)
- Rtn4rl2 (reticulon 4 receptor-like 2)
- Slc17a7 (solute carrier family 17 (sodium-dependent inorganic phosphate cotransporter), member 7)
- Crh (corticotropin releasing hormone)
- Prmt8 (protein arginine N-methyltransferase 8)
- Scgn (secretagogin, EF-hand calcium binding protein)
- Gabra4 (gamma-aminobutyric acid type A receptor subunit alpha 4)
- Slc17a5 (solute carrier family 17 (anion/sugar transporter), member 5)
- Met (met proto-oncogene, receptor tyrosine kinase)
- Avp (arginine vasopressin)
- Ube3a (ubiquitin protein ligase E3A)
- Plxna1 (plexin A1)
- Pappa (pregnancy-associated plasma protein A)
- C1ql3 (C1q-like 3)
- Gpr151 (G protein-coupled receptor 151)
- Rfx3 (regulatory factor X, 3 (influences HLA class II expression))
- Adam11 (a disintegrin and metallopeptidase domain 11)
- Flt3 (FMS-like tyrosine kinase 3)
- Elmo1 (engulfment and cell motility 1)
- Gpr19 (G protein-coupled receptor 19)
- Rspo4 (R-spondin 4)
- Gzmk (granzyme K)
- Sorcs3 (sortilin-related VPS10 domain containing receptor 3)
- Rgs2 (regulator of G-protein signaling 2)
- Clic4 (chloride intracellular channel 4)
- Jph3 (junctophilin 3)
- Gpr26 (G protein-coupled receptor 26)
- Trerf1 (transcriptional regulating factor 1)
- Pgr15l (G protein-coupled receptor 15-like)
- Barhl2 (BarH like homeobox 2)
- Prkar2b (protein kinase, cAMP dependent regulatory, type II beta)
- Spire1 (spire type actin nucleation factor 1)
- Scg5 (secretogranin V)
- Prkacb (protein kinase, cAMP dependent, catalytic, beta)
- Amhr2 (anti-Mullerian hormone type 2 receptor)
- Prkcd (protein kinase C, delta)
- Nefh (neurofilament, heavy polypeptide)
- Slc29a4 (solute carrier family 29 (nucleoside transporters), member 4)
- Timp2 (tissue inhibitor of metalloproteinase 2)
- Tac1 (tachykinin 1)
- Tpp1 (tripeptidyl peptidase I)
- C1ql1 (complement component 1, q subcomponent-like 1)
- Cygb (cytoglobin)
- Sstr1 (somatostatin receptor 1)
- Prkar1a (protein kinase, cAMP dependent regulatory, type I, alpha)
- Cd24a (CD24a antigen)
- Capn5 (calpain 5)
- Ptpro (protein tyrosine phosphatase receptor type O)
- Cited1 (Cbp/p300-interacting transactivator with Glu/Asp-rich carboxy-terminal domain 1)
- Peg3 (paternally expressed 3)
- Ptchd1 (patched domain containing 1)
- Oxt (oxytocin)
- Nrgn (neurogranin)
- Phactr2 (phosphatase and actin regulator 2)
- Ctsc (cathepsin C)
- Prnp (prion protein)
- Prkar2a (protein kinase, cAMP dependent regulatory, type II alpha)
- Grm7 (glutamate receptor, metabotropic 7)
- Lamp5 (lysosomal-associated membrane protein family, member 5)
- Adamts4 (ADAM metallopeptidase with thrombospondin type 1 motif 4)
- Cyp17a1 (cytochrome P450, family 17, subfamily a, polypeptide 1)
- Manf (mesencephalic astrocyte-derived neurotrophic factor)
- Rxfp3 (relaxin family peptide receptor 3)
- Grn (granulin)
- Msi2 (musashi RNA-binding protein 2)
- Cbln2 (cerebellin 2 precursor protein)
- Elmo2 (engulfment and cell motility 2)
- Chrna2 (cholinergic receptor nicotinic alpha 2 subunit)
- Htr1f (5-hydroxytryptamine (serotonin) receptor 1F)
- Bsg (basigin)
- Tafa1 (TAFA chemokine like family member 1)

Identifier: EMAPA:32837
Parent terms: part of telencephalon
Child terms with annotated genes: lateral septal complex (50); medial septal complex (32); posterior septal complex (5); septal nucleus (109)
